Organism: Homo sapiens
Source: Harmonizome dataset CCLE Cell Line Gene Mutation Profiles
Set type: cell line
Association: gene-cell line associations by mutation of gene in cell line
Measurement: gene mutation by hybrid capture sequencing

Genes (91):
- AAK1 (AP2 associated kinase 1)
- ADAM28 (ADAM metallopeptidase domain 28)
- ADAMTS2 (ADAM metallopeptidase with thrombospondin type 1 motif 2)
- ADGRG4 (adhesion G protein-coupled receptor G4)
- AFDN (afadin, adherens junction formation factor)
- AKAP12 (A-kinase anchoring protein 12)
- AKAP9 (A-kinase anchoring protein 9)
- CCDC170 (coiled-coil domain containing 170)
- CCNA2 (cyclin A2)
- CDK11B (cyclin dependent kinase 11B)
- CDKL2 (cyclin dependent kinase like 2)
- CHRNA5 (cholinergic receptor nicotinic alpha 5 subunit)
- CLTCL1 (clathrin heavy chain like 1)
- COL14A1 (collagen type XIV alpha 1 chain)
- CREB3L2 (cAMP responsive element binding protein 3 like 2)
- CUBN (cubilin)
- DUSP6 (dual specificity phosphatase 6)
- EDN1 (endothelin 1)
- EGFR (epidermal growth factor receptor)
- EIF2AK3 (eukaryotic translation initiation factor 2 alpha kinase 3)
- EPHA3 (EPH receptor A3)
- EPHA5 (EPH receptor A5)
- EPHA6 (EPH receptor A6)
- ETV1 (ETS variant transcription factor 1)
- ETV5 (ETS variant transcription factor 5)
- FASN (fatty acid synthase)
- FBXW7 (F-box and WD repeat domain containing 7)
- FGFR3 (fibroblast growth factor receptor 3)
- FLNA (filamin A)
- FLT4 (fms related receptor tyrosine kinase 4)
- FOXO4 (forkhead box O4)
- FOXP1 (forkhead box P1)
- GRIA3 (glutamate ionotropic receptor AMPA type subunit 3)
- GRK7 (G protein-coupled receptor kinase 7)
- HAPLN1 (hyaluronan and proteoglycan link protein 1)
- HNF1A (HNF1 homeobox A)
- HSP90AA1 (heat shock protein 90 alpha family class A member 1)
- HSP90B1 (heat shock protein 90 beta family member 1)
- ICAM1 (intercellular adhesion molecule 1)
- ILK (integrin linked kinase)
- KALRN (kalirin RhoGEF kinase)
- KLK7 (kallikrein related peptidase 7)
- LAMA1 (laminin subunit alpha 1)
- MAML2 (mastermind like transcriptional coactivator 2)
- MAML3 (mastermind like transcriptional coactivator 3)
- MAP2K1 (mitogen-activated protein kinase kinase 1)
- MAP3K1 (mitogen-activated protein kinase kinase kinase 1)
- MAP3K14 (mitogen-activated protein kinase kinase kinase 14)
- MYLK3 (myosin light chain kinase 3)
- MYO18B (myosin XVIIIB)
- NCAM1 (neural cell adhesion molecule 1)
- NEK3 (NIMA related kinase 3)
- NIPBL (NIPBL cohesin loading factor)
- NOTCH1 (notch receptor 1)
- NPR1 (natriuretic peptide receptor 1)
- NPRL2 (NPR2 like, GATOR1 complex subunit)
- NR1H2 (nuclear receptor subfamily 1 group H member 2)
- NRAS (NRAS proto-oncogene, GTPase)
- NSD3 (nuclear receptor binding SET domain protein 3)
- NYNRIN (NYN domain and retroviral integrase containing)
- OBSCN (obscurin, cytoskeletal calmodulin and titin-interacting RhoGEF)
- P2RX7 (purinergic receptor P2X 7)
- PAPPA (pappalysin 1)
- PAX3 (paired box 3)
- PIK3C2A (phosphatidylinositol-4-phosphate 3-kinase catalytic subunit type 2 alpha)
- PIP5K1B (phosphatidylinositol-4-phosphate 5-kinase type 1 beta)
- PRKCA (protein kinase C alpha)
- PRKDC (protein kinase, DNA-activated, catalytic subunit)
- PTEN (phosphatase and tensin homolog)
- PTPRD (protein tyrosine phosphatase receptor type D)
- RAD50 (RAD50 double strand break repair protein)
- RAD51 (RAD51 recombinase)
- RECQL4 (RecQ like helicase 4)
- RIPK1 (receptor interacting serine/threonine kinase 1)
- ROBO1 (roundabout guidance receptor 1)
- ROBO2 (roundabout guidance receptor 2)
- RPS6KL1 (ribosomal protein S6 kinase like 1)
- RUNX1 (RUNX family transcription factor 1)
- SLC22A3 (solute carrier family 22 member 3)
- SMAD4 (SMAD family member 4)
- STAT5A (signal transducer and activator of transcription 5A)
- STK25 (serine/threonine kinase 25)
- STK39 (serine/threonine kinase 39)
- SULF2 (sulfatase 2)
- TIAM1 (TIAM Rac1 associated GEF 1)
- TP53 (tumor protein p53)
- TP63 (tumor protein p63)
- TTN (titin)
- VEGFC (vascular endothelial growth factor C)
- WNK4 (WNK lysine deficient protein kinase 4)
- YAP1 (Yes1 associated transcriptional regulator)

Gene set: P12ICHIKAWA
Human T cell leukemia; established from the peripheral blood of a 7-year-old boy with acute lymphoblastic leukemia (ALL). (BRENDA Tissue and Enzyme Source Ontology, BTO_0002839)
